# Leukoencephalopathy progressive multifocal

Organism: Homo sapiens
Source: miEAA, MNDR precursor

microRNAs (1):
hsa-mir-629
